Organism: Canis lupus familiaris
Source: Gene Ontology annotations
Aspect: molecular function
Evidence codes: IEA electronic annotation

Genes annotated directly: enables, IEA (40):
A0A8I3PSZ3, A0A8I3Q698, AARS1, AARS2, CARS1, CARS2, DALRD3, DARS1, DARS2, EARS2, EPRS1, FARS2, FARSA, GARS1, HARS1, IARS1, IARS2, KARS1, LARS1, LARS2, LOC480510, MARS1, MARS2, NARS1, NARS2,
PARS2, QARS1, RARS1, RARS2, SARS1, SARS2, TARS1, TARS2, TARS3, VARS1, VARS2, WARS1, WARS2, YARS1, YARS2

Further genes annotated to more specific terms (5):
A0A8I3NA09, LOC119881735, LRRC47, A0A8I3RZY9, HARS2

GO term: aminoacyl-tRNA ligase activity
Catalysis of the formation of aminoacyl-tRNA from ATP, amino acid, and tRNA with the release of diphosphate and AMP.
Identifier: GO:0004812
Synonyms: aminoacyl-tRNA synthetase activity
Parent terms: is a ligase activity, forming carbon-oxygen bonds; is a catalytic activity, acting on a tRNA
Child terms with annotated genes: alanine-tRNA ligase activity (3); arginine-tRNA ligase activity (3); aspartate-tRNA ligase activity (2); asparagine-tRNA ligase activity (2); cysteine-tRNA ligase activity (2); glutamate-tRNA ligase activity (2); glutamine-tRNA ligase activity (1); glycine-tRNA ligase activity (1); histidine-tRNA ligase activity (3); isoleucine-tRNA ligase activity (2); leucine-tRNA ligase activity (2); lysine-tRNA ligase activity (1); methionine-tRNA ligase activity (2); phenylalanine-tRNA ligase activity (6); proline-tRNA ligase activity (2); serine-tRNA ligase activity (2); threonine-tRNA ligase activity (3); tryptophan-tRNA ligase activity (2); tyrosine-tRNA ligase activity (3); valine-tRNA ligase activity (2); aspartate-tRNA(Asn) ligase activity (1); glutamate-tRNA(Gln) ligase activity (1)
